Organism: Rattus norvegicus
Source: Rat Genome Database disease ontology annotations
Evidence codes: ISO sequence orthology

Genes annotated directly (12):
- Ticam1 (TIR domain containing adaptor molecule 1): ISO from ClinVar PMID:25741868
- Kmt2a (lysine methyltransferase 2A): ISO from ClinVar PMID:28492532
- Gjb2 (gap junction protein, beta 2): ISO from ClinVar PMID:10508996
- Ptch1 (patched 1): ISO from ClinVar PMID:25637381
- Naa15 (N(alpha)-acetyltransferase 15, NatA auxiliary subunit): ISO from ClinVar PMID:25741868
- Mitf (melanocyte inducing transcription factor): ISO from ClinVar PMID:16199547
- Pax3 (paired box 3): ISO from ClinVar PMID:1347148
- Eftud2 (elongation factor Tu GTP binding domain containing 2): ISO from ClinVar PMID:25741868
- Tyr (tyrosinase): ISO from ClinVar PMID:16907708
- Dync1h1 (dynein cytoplasmic 1 heavy chain 1): ISO from ClinVar PMID:18466635
- Ttn (titin): ISO from ClinVar PMID:25741868
- Sptan1 (spectrin, alpha, non-erythrocytic 1): ISO from ClinVar PMID:28492532

Disease: Heterochromia Iridis
Identifier: DOID:9007388
Synonyms: asymmetry in the pigmentation of the irides; pigmentary abnormality of the anterior segment of the eye
Parent terms: is a pigmentation disease; is a iris disease
